# LINC02397

Organism: Homo sapiens
Source: Enrichr library lncHUB lncRNA Co-Expression
Set type: genes whose expression correlates most with the named gene across public RNA-seq samples
Resource: https://amp.pharm.mssm.edu/lnchub/

Genes (100):
- GRAP (GRB2 related adaptor protein)
- CD53 (CD53 molecule)
- CLEC2D (C-type lectin domain family 2 member D)
- GP1BA (glycoprotein Ib platelet subunit alpha)
- VAV1 (vav guanine nucleotide exchange factor 1)
- HVCN1 (hydrogen voltage gated channel 1)
- RHOH (ras homolog family member H)
- TLR9 (toll like receptor 9)
- LTB (lymphotoxin beta)
- SP140 (SP140 nuclear body protein)
- LAPTM5 (lysosomal protein transmembrane 5)
- LPXN (leupaxin)
- IL16 (interleukin 16)
- BTK (Bruton tyrosine kinase)
- IKZF3 (IKAROS family zinc finger 3)
- FCER2 (Fc epsilon receptor II)
- SLAMF6 (SLAM family member 6)
- CD40LG (CD40 ligand)
- FCRL1 (Fc receptor like 1)
- GCSAM (germinal center associated signaling and motility)
- LIMD2 (LIM domain containing 2)
- FCRL5 (Fc receptor like 5)
- HLA-DOB (major histocompatibility complex, class II, DO beta)
- TBC1D10C (TBC1 domain family member 10C)
- CD83 (CD83 molecule)
- ZNF80 (zinc finger protein 80)
- NCR3 (natural cytotoxicity triggering receptor 3)
- CD19 (CD19 molecule)
- CD27 (CD27 molecule)
- RASAL3 (RAS protein activator like 3)
- CLECL1 (C-type lectin like 1)
- RAC2 (Rac family small GTPase 2)
- WAS (WASP actin nucleation promoting factor)
- ARHGAP25 (Rho GTPase activating protein 25)
- P2RY10 (P2Y receptor family member 10)
- BTLA (B and T lymphocyte associated)
- P2RX5 (purinergic receptor P2X 5)
- AKNA (AT-hook transcription factor)
- NCF1 (neutrophil cytosolic factor 1)
- FCRL2 (Fc receptor like 2)
- TCL1A (TCL1 family AKT coactivator A)
- JAK3 (Janus kinase 3)
- DTX1 (deltex E3 ubiquitin ligase 1)
- CYTIP (cytohesin 1 interacting protein)
- ARHGAP30 (Rho GTPase activating protein 30)
- TMC8 (transmembrane channel like 8)
- CD48 (CD48 molecule)
- ICAM3 (intercellular adhesion molecule 3)
- KBTBD8 (kelch repeat and BTB domain containing 8)
- BACH2 (BACH transcriptional regulator 2)
- TLR10 (toll like receptor 10)
- POU2AF1 (POU class 2 homeobox associating factor 1)
- BLK (BLK proto-oncogene, Src family tyrosine kinase)
- SMAP2 (small ArfGAP2)
- CD28 (CD28 molecule)
- MS4A1 (membrane spanning 4-domains A1)
- CNR2 (cannabinoid receptor 2)
- CD72 (CD72 molecule)
- ACAP1 (ArfGAP with coiled-coil, ankyrin repeat and PH domains 1)
- ARHGAP9 (Rho GTPase activating protein 9)
- FCRL3 (Fc receptor like 3)
- CR2 (complement C3d receptor 2)
- KLHL6 (kelch like family member 6)
- SCIMP (SLP adaptor and CSK interacting membrane protein)
- TAGAP (T cell activation RhoGTPase activating protein)
- HCLS1 (hematopoietic cell-specific Lyn substrate 1)
- RCSD1 (RCSD domain containing 1)
- MAP4K1 (mitogen-activated protein kinase kinase kinase kinase 1)
- TIGIT (T cell immunoreceptor with Ig and ITIM domains)
- CD79A (CD79a molecule)
- TNFRSF13C (TNF receptor superfamily member 13C)
- CD79B (CD79b molecule)
- SASH3 (SAM and SH3 domain containing 3)
- CARMIL2 (capping protein regulator and myosin 1 linker 2)
- CD22 (CD22 molecule)
- WDFY4 (WDFY family member 4)
- CD180 (CD180 molecule)
- TNFRSF13B (TNF receptor superfamily member 13B)
- ZC3H12D (zinc finger CCCH-type containing 12D)
- PTPRCAP (protein tyrosine phosphatase receptor type C associated protein)
- PLA2G2D (phospholipase A2 group IID)
- GPR18 (G protein-coupled receptor 18)
- IRF8 (interferon regulatory factor 8)
- LY9 (lymphocyte antigen 9)
- CSK (C-terminal Src kinase)
- SHISAL2A (shisa like 2A)
- ZNF831 (zinc finger protein 831)
- PARP15 (poly(ADP-ribose) polymerase family member 15)
- VPREB3 (V-set pre-B cell surrogate light chain 3)
- NIBAN3 (niban apoptosis regulator 3)
- FCMR (Fc mu receptor)
- POU2F2 (POU class 2 homeobox 2)
- GRAPL (GRB2 related adaptor protein like)
- PAX5 (paired box 5)
- CLEC17A (C-type lectin domain containing 17A)
- CD37 (CD37 molecule)
- CCL21 (C-C motif chemokine ligand 21)
- IL21R (interleukin 21 receptor)
- CCR7 (C-C motif chemokine receptor 7)
- CORO1A (coronin 1A)
